Hyperoxaluria
Homo sapiens, Rat Genome Database disease ontology annotations

Excretion of an excessive amount of OXALATES in the urine.

Identifier: DOID:9004912
Synonyms: oxalosis; oxaluria
Parent terms: is a kidney disease
Child terms with annotated genes: primary hyperoxaluria (5)
Evidence codes: EXP inferred from experiment; IAGP association of genotype and phenotype; ISO sequence orthology

Genes annotated directly (17):
- IL6 (interleukin 6): EXP from CTD PMID:16284884
- RUNX2 (RUNX family transcription factor 2): ISO PMID:26122267
- SLC26A7 (solute carrier family 26 member 7): IAGP from ClinVar PMID:25741868
- AIRE (autoimmune regulator): IAGP from ClinVar PMID:25741868
- SYT1 (synaptotagmin 1): IAGP from ClinVar PMID:25741868
- SLC34A3 (solute carrier family 34 member 3): IAGP from ClinVar; IAGP from ClinVar PMID:16358214
- RAP1A (RAP1A, member of RAS oncogene family): ISO PMID:23091645
- CCL5 (C-C motif chemokine ligand 5): EXP from CTD PMID:16284884; ISO PMID:16284884
- SLC34A1 (solute carrier family 34 member 1): IAGP from ClinVar PMID:17576681; IAGP from ClinVar PMID:25741868
- CCL2 (C-C motif chemokine ligand 2): EXP from CTD PMID:16284884
- NEUROG3 (neurogenin 3): IAGP from ClinVar PMID:25741868
- COL3A1 (collagen type III alpha 1 chain): IAGP from ClinVar PMID:19344236
- SLC26A1 (solute carrier family 26 member 1): EXP from CTD PMID:20160351
- XDH (xanthine dehydrogenase): ISO PMID:26241473
- SLC26A6 (solute carrier family 26 member 6): IAGP from ClinVar PMID:25741868
- NFKB1 (nuclear factor kappa B subunit 1): EXP from CTD PMID:16284884
- AGXT (alanine--glyoxylate aminotransferase): IAGP from ClinVar PMID:10453743; IAGP PMID:2039493; IAGP PMID:8101040

Further genes annotated to more specific terms (4):
- GPT (glutamic--pyruvic transaminase)
- MOCOS (molybdenum cofactor sulfurase)
- HOGA1 (4-hydroxy-2-oxoglutarate aldolase 1)
- GRHPR (glyoxylate and hydroxypyruvate reductase)
